CD8-alpha-alpha-positive, Alpha-Beta Intraepithelial T cell - Large Intestine
Homo sapiens, Enrichr library HuBMAP ASCTplusB augmented 2022

Set type: marker genes of a cell type
Resource: https://hubmapconsortium.github.io/ccf-asct-reporter/

Genes (106):
- RP11-274E6.1
- RP11-281O15.7
- RP11-272G22.2
- RP11-271K11.6
- RP11-272G22.1
- RP11-274B21.13
- RP11-290L1.7
- RP11-270M14.1
- RP11-291C6.1
- RP11-292K15.1
- RP11-294C11.3
- RP11-281O15.2
- RP11-287J9.1
- RP11-290L1.6
- RP11-274B18.3
- RP11-291H24.1
- RP11-289K10.1
- RP11-293I14.2
- RP11-293G6__B.8
- RP11-286H14.2
- RP11-274B21.1
- RP11-293D9.2
- RP11-274E7.2
- RP11-270C12.3
- RP11-291L19.1
- RP11-281J9.1
- RP11-288E14.2
- RP11-282M24.1
- RP11-293B7.1
- RP11-270B14.1
- RP11-28O3.1
- RP11-294C11.1
- RP11-28P17.3
- RP11-290L7.3
- RP11-288K12.1
- RP11-285M22.2
- RP11-286H14.1
- RP11-291L22.9
- RP11-289I10.2
- RP11-290H9.2
- RP11-281B1.2
- RP11-274B21.5
- RP11-271C24.3
- RP11-288G3.3
- RP11-270L13.1
- RP11-274B21.3
- RP11-288G3.4
- RP11-287F9.1
- RP11-271K11.1
- RP11-272L13.2
- RP11-272L13.4
- RP11-290D2.5
- RP11-284B18.3
- CD2 (CD2 molecule)
- RP11-283C24.2
- RP11-286B5.1
- CD5 (CD5 molecule)
- RP11-293A21.2
- RP11-292K15.2
- RP11-288C17.3
- CD8A (CD8 subunit alpha)
- RP11-288C17.1
- RP11-293F5.8
- RP11-292B8.2
- RP11-281H11.2
- RP11-289E15.1
- RP11-294C11.11
- RP11-281O15.5
- RP11-274J15.2
- RP11-284L19.1
- RP11-272G22.3
- CD3D (CD3 delta subunit of T-cell receptor complex)
- RP11-271K11.5
- RP11-282M16.1
- RP11-290I21.2
- RP11-281P11.1
- RP11-290O12.1
- RP11-289A15.1
- RP11-272M24.2
- RP11-290L1.4
- RP11-285A15.1
- RP11-286N22.8
- RP11-274B21.4
- RP11-286H14.4
- RP11-294C11.10
- RP11-270F18.2
- CD3W
- RP11-272P10.3
- RP11-293K19.1
- RP11-291O7.1
- RP11-274B21.2
- RP11-287D1.3
- RP11-292I17.1
- RP11-289I10.3
- RP11-272J7.6
- RP11-273P3.1
- RP11-284H12.1
- RP11-293B20.2
- RP11-288D15.1
- RP11-288H12.3
- RP11-290P14.2
- RP11-290L7.5
- RP11-28B23.1
- CD7 (CD7 molecule)
- RP11-274E7.1
- RP11-274B21.12
